Organism: Homo sapiens
Source: TFLink, small- and large-scale evidence (part 1 of 2)

Targets (4234):
AAAS, AACS, AAMDC, AARD, ABCA2, ABCA3, ABCA5, ABCB10, ABCB4, ABCC11, ABCC4, ABCF2, ABCF3, ABHD1, ABHD11, ABHD12, ABHD17A, ABHD3, ABL1, ABR, ABRACL, ABTB1, ABTB2, ACACA, ACAD9,
ACADL, ACADM, ACAP2, ACAP3, ACAT2, ACBD3, ACBD4, ACBD6, ACCS, ACE, ACER3, ACHE, ACOT7, ACSL4, ACSS2, ACTG1, ACTN1, ACTR10, ACTR3C, ACVR1C, ACVR2A, ACYP2, ADA, ADAM15, ADAM22,
ADAMTS15, ADAMTS17, ADAMTS3, ADAMTS7, ADAMTSL1, ADAMTSL4, ADAMTSL5, ADAP2, ADAR, ADARB1, ADCK2, ADCY3, ADCY5, ADCY9, ADD1, ADD3, ADGRA2, ADGRA3, ADGRB2, ADGRD2, ADGRG2, ADGRG6, ADGRL1, ADGRV1, ADI1,
ADK, ADM, ADNP, ADNP2, ADORA2B, ADPGK, ADRA1D, ADRA2C, ADRB1, ADRM1, AEBP2, AFAP1L1, AFDN, AFF1, AFF4, AFG1L, AGA, AGAP3, AGBL5, AGFG2, AGL, AGMAT, AGO1, AGO3, AGO4,
AGPS, AHCYL1, AHDC1, AHI1, AHRR, AHSA2P, AIFM2, AIG1, AIMP2, AIPL1, AJUBA, AK2, AK6, AK7, AKAP1, AKAP11, AKAP12, AKAP5, AKAP7, AKAP8, AKAP9, AKR1D1, AKT1S1, AKT2, AKT3,
ALCAM, ALDH1A2, ALDH1A3, ALDH5A1, ALDOA, ALG1, ALG10, ALG10B, ALG12, ALK, ALKBH2, ALKBH4, ALKBH5, ALKBH8, ALMS1, ALOX15, ALYREF, AMACR, AMD1, AMIGO2, AMMECR1, AMN1, AMOTL1, ANAPC11, ANGEL1,
ANGEL2, ANGPTL2, ANGPTL6, ANKEF1, ANKH, ANKMY1, ANKRA2, ANKRD10, ANKRD13A, ANKRD17, ANKRD18A, ANKRD18B, ANKRD20A3P, ANKRD20A8P, ANKRD28, ANKRD36, ANKRD36B, ANKRD36C, ANKRD40, ANKRD44, ANKRD6, ANKRD63, ANKRD9, ANKS1B, ANKS6,
ANKUB1, ANO10, ANO8, ANP32A, ANP32B, ANXA11, ANXA4, ANXA6, AOPEP, AP2A1, AP2M1, AP3B2, AP3D1, AP4B1, AP5Z1, APBA2, APBA3, APBB2, APBB3, APC, APCDD1, APH1B, APLP1, APLP2, APOBEC3C,
APOBEC3D, APOLD1, APOO, APOOL, APPL1, APRT, APTX, AQP4, ARAF, ARAP3, ARB2A, ARC, ARCN1, AREG, ARF6, ARFGAP3, ARFGEF1, ARFGEF3, ARHGAP11B, ARHGAP20, ARHGAP24, ARHGAP27, ARHGAP32, ARHGAP42, ARHGAP44,
ARHGAP45, ARHGAP5, ARHGAP6, ARHGEF1, ARHGEF10, ARHGEF11, ARHGEF16, ARHGEF28, ARHGEF3, ARHGEF37, ARHGEF39, ARHGEF4, ARHGEF5, ARID1B, ARID2, ARID3B, ARK2C, ARK2N, ARL2, ARL2-SNX15, ARL4A, ARL5B, ARL6IP4, ARL6IP6, ARMC10,
ARMC12, ARMC8, ARMH3, ARNT, ARPC1A, ARPP19, ARRDC2, ARRDC3, ARSA, ARV1, ASAH2B, ASF1A, ASGR1, ASMTL, ASNS, ASPH, ASPHD2, ASPSCR1, ASTN1, ASXL2, ATAD1, ATAD2, ATAD2B, ATAD3A, ATAD3B,
ATE1, ATF1, ATF2, ATF3, ATF5, ATF6, ATF7IP2, ATG13, ATG16L1, ATG16L2, ATG3, ATG4B, ATG5, ATG7, ATL2, ATM, ATN1, ATOH8, ATP11C, ATP1B3, ATP23, ATP2A2, ATP2A3, ATP5F1D, ATP5F1E,
ATP5MC1, ATP5MC3, ATP5MK, ATP6V0B, ATP6V0E1, ATP6V0E2, ATP6V1E2, ATPAF1, ATRNL1, ATXN1, ATXN1L, ATXN2, ATXN3, ATXN7L1, ATXN7L2, AURKB, AVPR1B, AXIN1, AXIN2, AZIN2, B2M, B3GALT6, B4GALNT1, B4GALNT3, B4GALT2,
B4GALT5, B4GALT6, B4GAT1, BACE2, BACH1, BAG6, BAHCC1, BAHD1, BAIAP2, BAMBI, BANP, BARHL2, BARX1, BATF3, BAZ1B, BAZ2A, BBC3, BBIP1, BBLN, BBS1, BBS10, BBS2, BBS5, BBS7, BBX,
BCAN, BCAP29, BCAR3, BCAS2, BCKDK, BCL11A, BCL11B, BCL2, BCL2L14, BCL2L2, BCL7A, BCL7B, BCL7C, BCL9L, BCOR, BDKRB2, BDNF, BEGAIN, BEND3, BEND6, BET1, BET1L, BEX4, BHLHE40, BICD1,
BICRAL, BIN1, BIRC2, BIRC3, BLOC1S1, BLOC1S5, BLOC1S5-TXNDC5, BLTP2, BLTP3B, BMAL2, BMI1, BMP1, BMPR1A, BMS1, BNIP3, BOD1L1, BOLA1, BOLA3, BRAT1, BRCC3, BRD2, BRD3, BRD9, BRF1, BRMS1L,
BRWD1, BSCL2, BTBD3, BTBD6, BTG2, BUD31, C10orf67, C11orf24, C11orf65, C14orf93, C15orf40, C16orf95, C17orf58, C17orf75, C18orf21, C18orf32, C19orf38, C19orf53, C1GALT1C1, C1orf159, C1orf185, C1orf198, C1orf50, C1orf53, C1orf56,
C1orf87, C1QL2, C1QL3, C1QL4, C1QTNF6, C2CD4A, C2orf15, C2orf72, C3orf80, C4orf33, C4orf36, C5orf24, C6orf132, C6orf52, C6orf89, C7orf25, C8orf34, C8orf58, C8orf76, C8orf82, CA12, CA14, CA2, CA5B, CAB39,
CAB39L, CABIN1, CABLES1, CABLES2, CACFD1, CACNA1G, CACNA2D3, CACNB3, CACNB4, CACNG8, CACYBP, CADPS2, CALCOCO1, CALCR, CALD1, CALM1, CALM2, CALM3, CALU, CAMK2B, CAMK2G, CAMK2N2, CAMKK1, CAMP, CAMTA1,
CANT1, CANX, CAP2, CAPN1, CAPN15, CAPN5, CAPRIN2, CAPS2, CARD10, CARD19, CARHSP1, CARMIL2, CARS1, CASC3, CASD1, CASK, CASKIN2, CASP7, CASP8, CASP9, CASTOR3P, CAV1, CAV2, CBFB, CBLL1,
CBLN3, CBR3, CBX1, CBX2, CBX3, CBX4, CC2D1B, CC2D2B, CCBE1, CCDC112, CCDC12, CCDC121, CCDC122, CCDC124, CCDC127, CCDC134, CCDC148, CCDC15, CCDC157, CCDC159, CCDC167, CCDC175, CCDC183, CCDC192, CCDC3,
CCDC34, CCDC47, CCDC57, CCDC6, CCDC62, CCDC68, CCDC7, CCDC71L, CCDC74A, CCDC74B, CCDC77, CCDC8, CCDC82, CCDC83, CCDC85A, CCDC85C, CCDC88B, CCDC88C, CCDC9, CCDC91, CCDC92, CCM2, CCN1, CCNB1IP1, CCNC,
CCND1, CCNE1, CCNE2, CCNG2, CCNH, CCNI, CCNL2, CCNO, CCNQ, CCNT1, CCNYL1, CCPG1, CCSAP, CCSER2, CCT3, CCT4, CCT8, CD151, CD160, CD164, CD47, CD6, CD9, CDADC1, CDC14B,
CDC23, CDC25B, CDC25C, CDC27, CDC42BPB, CDC42EP1, CDC42EP4, CDC42SE2, CDC73, CDCA4, CDCA5, CDCA7L, CDH23, CDH24, CDHR3, CDIN1, CDIP1, CDK10, CDK11B, CDK14, CDK17, CDK20, CDK4, CDK5R1, CDK6,
CDK7, CDK9, CDKN1A, CDKN1C, CDKN2A, CDKN2AIP, CDKN2C, CDR2, CDV3, CDYL, CDYL2, CEACAM21, CEACAM7, CEBPG, CECR2, CELF1, CELF2, CELF4, CENPC, CENPF, CENPH, CENPL, CENPN, CENPP, CENPT,
CEP120, CEP126, CEP15, CEP152, CEP250, CEP295, CEP44, CEP57L1, CEP78, CEP85L, CERS2, CERS4, CERS6, CETN2, CETN3, CFAP161, CFAP184, CFAP206, CFAP20DC, CFAP210, CFAP221, CFAP36, CFAP410, CFAP61, CFAP69,
CFAP77, CFL1, CFL2, CGRRF1, CHAC1, CHCHD10, CHCHD3, CHCHD4, CHD1, CHD2, CHD3, CHD7, CHGA, CHIT1, CHLSN, CHML, CHMP4A, CHMP5, CHN1, CHP2, CHPT1, CHRM1, CHRNA3, CHRNA9, CHRNB4,
CHST11, CHST14, CHST7, CHTF8, CIAO3, CIBAR1, CIMIP6, CISD2, CISD3, CISH, CIZ1, CKAP2L, CKAP4, CKB, CKLF, CKLF-CMTM1, CKS2, CLASP1, CLASP2, CLBA1, CLCN2, CLCN5, CLDN1, CLDN16, CLDN23,
CLIP1, CLK1, CLMB, CLN5, CLN8, CLOCK, CLPP, CLPSL2, CLPTM1, CLPTM1L, CLPX, CLSTN2, CLSTN3, CLTB, CLTC, CLU, CLUH, CLVS2, CLYBL, CMC2, CMC4, CMTM4, CMTM8, CMTR1, CNIH2,
CNIH3, CNIH4, CNNM3, CNNM4, CNOT6, CNOT6L, CNOT8, CNPPD1, CNST, CNTD1, CNTLN, COA3, COA4, COCH, COG5, COIL, COL19A1, COL2A1, COL4A3, COL4A4, COL6A5, COLEC12, COLGALT1, COMMD1, COMMD10,
COMMD2, COMMD4, COMTD1, COPS3, COPS5, COPS6, COPS8, COPZ1, COQ10A, COQ3, COQ6, CORO2A, CORO2B, COX16, COX17, COX19, COX20, COXFA4L3, CPEB1, CPEB2, CPEB4, CPED1, CPLANE1, CPLANE2, CPM,
CPNE1, CPNE8, CPOX, CPS1, CPSF4, CPT2, CPTP, CRACR2A, CRAMP1, CRAT, CREB3, CREB3L2, CRELD1, CRELD2, CRHR1, CRIP2, CRIPAK, CRIPT, CRKL, CRLF1, CRLS1, CROCC, CROT, CRPPA, CRTAP,
CRYBG3, CRYM, CRYZ, CRYZL1, CS, CSAD, CSDE1, CSGALNACT2, CSKMT, CSNK1E, CSNK1G2, CSPP1, CSRNP2, CSRP2, CSTB, CT62, CTBP2, CTCF, CTDP1, CTDSP1, CTH, CTNNA1, CTNND2, CTNS, CTSV,
CTTNBP2, CTU2, CUEDC2, CUL2, CUL4A, CUL4B, CWC25, CWF19L2, CXCL12, CXXC4, CYB561, CYB5B, CYBC1, CYBRD1, CYCS, CYFIP2, CYP1B1, CYP20A1, CYP27B1, CYP2E1, CYP2S1, CYP46A1, CYP4V2, CYP51A1, CYTH2,
CZIB, DAB1, DACT3, DAG1, DAGLB, DALRD3, DAO, DAP, DAPK2, DAPK3, DAZAP1, DAZAP2, DBNDD1, DBP, DBX2, DCAF4, DCAF7, DCBLD2, DCHS2, DCLK1, DCLRE1A, DCLRE1B, DCP1A, DCP1B, DCTD,
DCUN1D2, DCUN1D4, DDN, DDOST, DDR1, DDX1, DDX17, DDX18, DDX42, DDX47, DDX50, DDX51, DDX55, DDX6, DEAF1, DECR2, DEK, DENND11, DENND1B, DENND2A, DENND3, DENND5A, DENND6B, DEPDC1, DEPDC5,
DERPC, DESI2, DGAT2, DGKE, DGKG, DGKH, DGKQ, DGKZ, DGLUCY, DHCR24, DHFR, DHRS1, DHRS12, DHRS13, DHRS3, DHRS7, DHTKD1, DHX16, DHX32, DHX36, DHX38, DIAPH1, DICER1, DIO3, DIPK2A,
DIRAS2, DIS3L2, DKKL1, DLD, DLEU1, DLG4, DLGAP4, DLK2, DLST, DLX1, DLX2, DLX6, DMAP1, DMRT3, DMTF1, DNAAF1, DNAAF19, DNAH14, DNAH2, DNAI3, DNAI4, DNAJB12, DNAJB4, DNAJB6, DNAJC10,
DNAJC16, DNAJC2, DNAJC27, DNAJC6, DNAJC9, DNM1, DNM1L, DNM2, DNMT3A, DNPEP, DNTTIP2, DOC2A, DOCK1, DOCK4, DOCK5, DOCK9, DONSON, DPF1, DPH5, DPM3, DPP8, DPP9, DPY19L1, DPY19L2, DPYSL2,
DPYSL3, DRAM1, DRAXIN, DRC2, DRC3, DRC4, DRC8, DRC9, DRG2, DSC3, DSE, DSN1, DST, DTD1, DTNB, DTWD2, DTX3L, DTYMK, DUS1L, DUS4L, DUSP16, DUSP18, DUSP22, DUSP28, DUSP6,
DUSP7, DVL1, DVL2, DYNC1I1, DYNC1LI1, DYNC2I1, DYNLL1, DYNLT2, DYNLT2B, DYNLT3, DYRK1A, DYRK3, DYRK4, DYSF, E2F2, E2F3, EBAG9, EBF1, EBF3, EBF4, EBPL, ECH1, ECI1, ECI2, ECPAS,
EDRF1, EEA1, EEF1A1, EEF1A2, EEF1AKMT3, EEF1B2, EEFSEC, EFCAB12, EFCAB14, EFCAB7, EFEMP1, EFHC1, EFNA1, EFNB2, EFNB3, EFR3B, EFTUD2, EGFLAM, EGLN2, EGR1, EGR2, EHHADH, EIF2A, EIF2AK4, EIF2B1,
EIF2B2, EIF2B3, EIF2B5, EIF3D, EIF3F, EIF4A3, EIF4E, EIF4EBP1, EIF4ENIF1, EIF4G1, EIF4H, ELAC1, ELAPOR2, ELAVL1, ELAVL2, ELF1, ELF2, ELK1, ELK3, ELK4, ELL3, ELMO1, ELMO2, ELOB, ELOC,
ELOVL1, ELOVL2, ELOVL5, ELP4, EMC1, EMC3, EMC4, EMC9, EMD, EML2, EML3, EML6, EMP3, EMX2, ENAH, ENDOG, ENDOU, ENDOV, ENGASE, ENKD1, ENO2, ENO3, ENOPH1, ENOX1, ENPP1,
ENSA, ENY2, EP300, EP400, EPB41, EPB41L2, EPB41L3, EPB41L4B, EPC1, EPDR1, EPHB2, EPHB4, EPHX1, EPM2A, EPN1, EPOR, EPPK1, EPS15, ERAP1, ERBB3, ERC1, ERC2, ERCC2, ERCC5, ERCC6,
ERGIC1, ERI1, ERMARD, ERO1A, ERVK3-1, ESAM, ESCO1, ESPN, ESR2, ESRRA, ETF1, ETFBKMT, ETHE1, ETNPPL, ETS1, EVA1B, EVA1C, EVI5L, EVL, EXOG, EXOSC2, EXOSC4, EXOSC6, EXTL2, EXTL3,
EZH1, EZH2, EZR, F3, FAAH, FAAP20, FADS1, FADS3, FAF1, FAHD1, FAHD2A, FAIM, FAM107B, FAM111B, FAM120A, FAM120AOS, FAM124A, FAM131B, FAM131C, FAM13A, FAM13C, FAM151B, FAM161B, FAM168A, FAM169A,
FAM171B, FAM174B, FAM174C, FAM177A1, FAM187A, FAM20A, FAM20B, FAM216A, FAM217B, FAM222B, FAM3A, FAM53B, FAM53C, FAM81A, FAM8A1, FAN1, FANCC, FANCD2, FANK1, FARP1, FARP2, FASTK, FASTKD4, FASTKD5, FAT1,
FAT3, FAXC, FBF1, FBL, FBLN1, FBN2, FBRSL1, FBXL13, FBXL17, FBXL18, FBXL5, FBXL8, FBXO21, FBXO27, FBXO28, FBXO3, FBXO31, FBXO33, FBXO34, FBXO36, FBXO4, FBXO45, FBXO5, FBXO8, FBXW8,
FBXW9, FCGRT, FCHO2, FCSK, FDFT1, FDX1, FEM1B, FEM1C, FERMT2, FERRY3, FES, FFAR4, FGD4, FGD6, FGF11, FGF13, FGF2, FGF5, FGF8, FGF9, FGFR2, FGFR3, FGFR4, FGGY, FH,
FHAD1, FHDC1, FHIP1B, FHIP2A, FHIP2B, FHL1, FILIP1L, FIZ1, FJX1, FKBP15, FKBP4, FKBP5, FKBP9, FLI1, FLNA, FLOT1, FLOT2, FLT3LG, FLT4, FLVCR1, FMN2, FMNL2, FMNL3, FMR1, FNBP4,
FNDC11, FNDC3A, FNDC5, FNIP2, FOSL2, FOXA2, FOXB1, FOXD1, FOXJ1, FOXJ3, FOXK2, FOXN2, FOXO1, FOXO3, FOXO6, FRA10AC1, FRAS1, FRAT1, FRAT2, FRG1, FRMD4A, FRMD4B, FRMD5, FRMD6, FRMD7,
FRMD8, FRS2, FSD1L, FST, FSTL3, FUBP1, FURIN, FUT8, FUZ, FXN, FXYD7, FYTTD1, FZD1, FZD2, FZD3, FZD6, FZD7, FZD8, FZD9, G2E3, G3BP1, G3BP2, G6PD, GAA, GAB2,
GABARAPL2, GABBR1, GADD45G, GADD45GIP1, GALNT10, GALNT11, GALNT12, GALNT2, GALNT7, GALNTL5, GALR1, GALT, GANC, GAPDH, GAREM1, GAS1, GAS2L3, GAS6, GAS7, GATAD2A, GBA1, GBA2, GBX1, GBX2, GCAT,
GCFC2, GCH1, GCLC, GCLM, GCNT1, GCNT2, GDAP1, GDF5, GDF9, GDI2, GDNF, GEM, GEMIN8, GET1, GET4, GFI1, GFOD1, GFOD2, GFPT2, GFRA1, GFRA2, GFRA3, GGA1, GGA3, GGNBP2,
GGT7, GIN1, GINS1, GINS3, GIPC1, GIPC2, GIPR, GIT2, GJA3, GJC1, GLB1L3, GLCCI1, GLG1, GLI3, GLIPR1L2, GLIPR2, GLIS1, GLOD4, GLT8D1, GLUD1, GLUL, GM2A, GMEB2, GMFB, GMNN,
GMPPA, GNA13, GNAI1, GNAI2, GNAL, GNAQ, GNAS, GNAZ, GNB5, GNG12, GNG5, GNG7, GNL2, GNL3, GNMT, GNPDA1, GNPNAT1, GNS, GOLGA1, GOLIM4, GOLM1, GOLPH3, GORAB, GPALPP1, GPAT3,
GPAT4, GPBP1, GPCPD1, GPD1L, GPHRB, GPN1, GPN3, GPNMB, GPR146, GPR160, GPR176, GPR3, GPR39, GPR6, GPRC5C, GPRIN1, GPS2, GPSM1, GPT2, GPX1, GPX4, GRB10, GRB14, GREP1, GRHL3,
GRIK3, GRIN3B, GRK2, GRK4, GRM3, GRM8, GSAP, GSE1, GSK3B, GSPT1, GSR, GSTCD, GSTK1, GSTP1, GTF2A1, GTF2A2, GTF2E2, GTF2H3, GTF2I, GTF2IRD1, GTF3C3, GTF3C5, GTPBP3, GTPBP4, GUCD1,
GUCY1A2, GUK1, GULP1, GXYLT2, GZF1, H1-0, H1-10, H2AC7, H2AZ1, H2AZ2, H2BC4, H3-3A, H4C1, HACD1, HACE1, HADH, HAGH, HAPLN2, HAPLN3, HARBI1, HARS1, HARS2, HAS3, HAT1, HAUS1,
HAUS3, HAUS4, HAUS5, HCFC1R1, HCN3, HDAC10, HDAC2, HDAC5, HDDC3, HDGF, HDGFL3, HDHD5, HDLBP, HEBP1, HEBP2, HECA, HECTD1, HECTD4, HECW2, HEG1, HELT, HEMK1, HERC5, HERC6, HERPUD1,
HES6, HEXA, HEXIM1, HEY1, HEY2, HGSNAT, HHAT, HIBCH, HIF1A, HIKESHI, HINT1, HINT3, HIPK1, HIPK2, HIPK3, HIRA, HK2, HLA-DMA, HLA-DQA1, HLCS, HMBOX1, HMCES, HMGA1, HMGA2, HMGB1,
HMGN1, HMGN4, HMGXB3, HMOX2, HMSD, HMX3, HNF4G, HNRNPA0, HNRNPA2B1, HNRNPAB, HNRNPC, HNRNPD, HNRNPDL, HNRNPF, HNRNPK, HNRNPL, HNRNPUL1, HNRNPUL2, HNRNPUL2-BSCL2, HOMER1, HOMER2, HOOK1, HOOK2, HOXA10, HOXA13,
HOXB3, HOXC13, HOXC6, HOXC9, HOXD10, HOXD11, HOXD13, HOXD8, HP1BP3, HPCAL1, HPGD, HPS6, HPSE, HRAS, HS3ST3A1, HS6ST3, HSD11B1L, HSD11B2, HSD17B7, HSDL1, HSF2BP, HSP90AA1, HSP90AB1, HSPA12A, HSPA9,
HTATSF1, HTRA3, HTT, HUNK, HUS1, HUWE1, HYCC2, IARS1, ICA1, ICAM4, ICE2, ID4, IDH1, IDH2, IDH3B, IDI1, IDUA, IER2, IER5, IFFO2, IFI30, IFNAR1, IFRD1, IFT140, IFT20,
IFT46, IFT54, IFT74, IFT88, IGDCC4, IGF2BP2, IGF2BP3, IGF2R, IGFBP3, IGFBP6, IGHMBP2, IGSF21, IKBKB, IKBKG, IKZF2, IKZF4, IL10RB, IL11, IL13RA1, IL16, IL4I1, ILDR2, IMMP1L, IMMP2L, IMPACT,
IMPDH1, INA, ING2, ING4, ING5, INHBB, INKA2, INO80, INO80B, INO80B-WBP1, INO80C, INPP1, INPP5A, INPP5F, INPP5K, INSIG1, INSR, INSYN1, INTS11, INTS12, INTS5, INTS9, INTU, IP6K1, IPO13,
IPO4, IQANK1, IQCK, IQGAP2, IQGAP3, IQSEC1, IRAK1, IRAK4, IRF1, IRF2, IRGQ, IRS2, IRS4, IRX3, IRX4, IRX5, ISCA2, ISG20, ISLR2, IST1, ISYNA1, ITGA1, ITGA2, ITGA7, ITGB3BP,
ITM2C, ITPR1, ITPR3, ITPRID2, ITSN1, ITSN2, IVNS1ABP, IZUMO4, JADE1, JADE2, JAG1, JAK2, JARID2, JAZF1, JDP2, JMJD1C, JMJD6, JMJD8, JOSD1, JPH3, JPT2, JRKL, JTB, JUND, KALRN,
KANK1, KANSL1, KAT2B, KAT5, KAT6B, KAT8, KATNA1, KATNAL1, KAZN, KBTBD11, KBTBD2, KCNB1, KCNC1, KCNF1, KCNG3, KCNH2, KCNH5, KCNIP3, KCNJ4, KCNK1, KCNK2, KCNK5, KCNQ2, KCNQ4, KCNS3,
KCP, KCTD1, KCTD15, KCTD17, KCTD2, KCTD21, KCTD3, KCTD5, KCTD7, KDM1B, KDM2A, KDM2B, KDM3B, KDM5A, KDM5B, KDM6A, KDM7A, KDR, KDSR, KHNYN, KIAA0232, KIAA0319, KIAA0513, KIAA0930, KIAA1143,
KIAA1328, KIAA1549, KIF11, KIF15, KIF17, KIF1A, KIF1B, KIF3C, KIF5A, KL, KLF10, KLF11, KLF13, KLF16, KLF3, KLF4, KLHDC10, KLHDC2, KLHDC8B, KLHDC9, KLHL17, KLHL23, KLHL26, KLHL27, KLHL32,
KLHL42, KLLN, KLRG1, KLRG2, KMT2C, KMT2E, KMT5A, KMT5B, KNOP1, KPNA2, KPNA3, KPNA5, KPNB1, KPTN, KRAS, KRT13, KRT15, KRT17, KRT19, KRT8, KSR1, KXD1, LACC1, LAMA3, LAMB1,
LAMP1, LAMP3, LANCL1, LAP3, LARP1, LARP1B, LARP6, LASP1, LAYN, LBH, LBR, LCN15, LCOR, LCP1, LDB3, LDHA, LDHC, LDLRAD3, LDLRAD4, LEF1, LEMD2, LENEP, LEPR, LEPROT, LETMD1,
LGALS1, LGI4, LGR5, LHFPL2, LHPP, LIAT1, LIG4, LIMA1, LIMCH1, LIMS2, LIN37, LIN54, LIN7B, LIPA, LLGL1, LLGL2, LMBR1, LMBR1L, LMF1, LMF2, LMLN, LMNA, LMNB1, LMNTD2, LMO1,
LMX1B, LNPEP, LNX2, LOC441493, LONP2, LPAR1, LPCAT3, LPCAT4, LPGAT1, LPP, LRAT, LRCH1, LRFN4, LRIG1, LRP10, LRP11, LRP3, LRP6, LRP8, LRRC23, LRRC27, LRRC37A3, LRRC4, LRRC61, LRRC63,
LRRC7, LRRC75B, LRRFIP1, LRRK2, LRRN2, LRRTM4, LRWD1, LSM14A, LSM5, LTBP2, LTBP3, LUC7L3, LUZP1, LY6K, LYNX1, LYPD6, LYPLA1, LYRM7, LYSMD1, LYSMD2, LYSMD3, LYSMD4, LYST, LZIC, LZTS3,
M6PR, MACIR, MACROD1, MACROD2, MACROH2A2, MAD2L2, MADCAM1, MADD, MAF1, MAFG, MAGI1, MAGI3, MAIP1, MALSU1, MALT1, MAML1, MAML3, MAMSTR, MAN1C1, MANBA, MANEAL, MANF, MAOA, MAP1LC3B, MAP1S,
MAP2, MAP2K2, MAP2K3, MAP2K4, MAP3K14, MAP3K15, MAP3K20, MAP3K21, MAP3K3, MAP3K6, MAP4, MAP4K1, MAP4K4, MAP4K5, MAPK1, MAPK11, MAPK13, MAPK3, MAPK4, MAPK6, MAPK8IP3, MAPK9, MAPKAPK3, MAPKAPK5, MAPT,
MARCHF10, MARCHF7, MARCHF8, MARCKS, MARCKSL1, MARS1, MAST1, MAT2B, MATCAP2, MAZ, MB, MB21D2, MBD1, MBD3, MBD6, MBLAC2, MBNL1, MBOAT1, MBOAT2, MBOAT7, MBP, MC1R, MCC, MCCC2, MCF2L,
MCF2L2, MCFD2, MCIDAS, MCM5, MCM7, MCMBP, MCOLN1, MCOLN2, MCRIP2, MDGA1, MDK, MDN1, MECOM, MECP2, MECR, MED12L, MED13, MED21, MED25, MED26, MED30, MEF2A, MEF2C, MEGF9, MEIS2,
MEMO1, MESP1, MEST, MET, METAP1, METTL1, METTL23, METTL26, METTL2A, METTL2B, METTL5, METTL9, MEX3B, MFF, MFGE8, MFHAS1, MFSD11, MGA, MGARP, MGAT1, MGAT4B, MGRN1, MGST1, MGST3, MIB1,
MIB2, MICAL1, MICAL2, MICAL3, MICALL1, MICB, MICOS13, MICU3, MIDEAS, MIDN, MIEF2, MIER1, MIER3, MIF4GD, MIMS1, MIPOL1, MIR1915HG, MIR9-1HG, MIS18A, MISFA, MISP3, MKI67, MKLN1, MKNK2, MKS1,
MLEC, MLF2, MLLT1, MLLT10, MLNR, MLXIP, MMADHC, MME, MMS19, MMS22L, MN1, MNMIP1, MNT, MNX1, MOB3A, MOCS2, MOSPD3, MPHOSPH6, MPHOSPH8, MPI, MPP2, MPP3, MPPE1, MPRIP, MPST,
MREG, MRGBP, MRM3, MROH1, MRPL11, MRPL16, MRPL17, MRPL20, MRPL21, MRPL24, MRPL28, MRPL38, MRPL39, MRPL4, MRPL40, MRPL44, MRPL51, MRPL54, MRPS23, MRPS24, MRPS31, MRPS6, MRPS7, MRRF, MRTO4,
MSANTD2, MSC, MSH3, MSI1, MSL1, MSL3, MSRB2, MST1, MSX1, MT1X, MT2A, MTA1, MTA2, MTA3, MTARC1, MTARC2, MTCH2, MTCL1, MTCP1, MTERF1, MTERF4, MTFMT, MTFR1L, MTFR2, MTG2

Transcription factor: ZBTB8A (zinc finger and BTB domain containing 8A)
